Organism: Homo sapiens
Source: miEAA, miRPathDB GO Biological process mature

microRNAs (3):
hsa-miR-29a-3p, hsa-miR-29b-3p, hsa-miR-3191-5p

microRNA set: zymogen activation
